# Wee1i treatment down 24h

Organism: Homo sapiens
Source: Enrichr library Enrichr Users Contributed Lists 2020
Set type: gene lists contributed by users
Resource: https://maayanlab.cloud/Enrichr

Genes (205):
MBOAT1, MCM3, CDC14A, PHOSPHO2, ZC4H2, ADCK2, RASGRP1, NREP, PM20D2, ZBTB20, PRIM2, GKAP1, CDC6, SLC25A24, DIAPH3, BCKDHB, CYP51A1, IMMP2L, ARL6IP6, PAXIP1, DDX11L8, ADGRA3, TXNDC16, TRIM16, USP28,
RAD54L, SLF1, KIAA1958, MROH1, RABGAP1L, SHMT1, CHD1L, MTR, DPY19L2P2, LRRC1, CYBRD1, DHFR2, MMS22L, PUS7L, DHRS4L2, DPY19L2, TMEM64, DIAPH2, PAICS, POLD3, GMNN, RAD54B, AKT3, GCA, ITGAV,
KLHL23, SKP2, MANEA, MDFIC, KCNK12, ASAP1, SYNE2, DMXL2, ARSK, HMGCR, PCLAF, NOL4L, NCKAP5, ARHGAP12, SFXN1, MNS1, PARD3, ACSS2, PLA2G4A, TMEM170B, CENPQ, RAG1, FAM117B, LRBA, B4GALT6,
IMPA2, DHRS4L1, OPN3, NPAT, MTBP, ERLIN1, OSBPL1A, SFMBT2, PLCB1, BRIP1, MYBL1, CHRNA5, ZNF367, SH3YL1, ERO1A, SATB1, ITSN1, LRRC20, ADAM22, ENTPD5, PFKM, POLE2, PPM1K, PSD3, L2HGDH,
DYM, RAD51, TBC1D5, AMOTL1, MCM10, C1QTNF3, DNA2, E2F8, ZNF248, CCNE2, MCM4, PSMG1, XRCC2, KHDC1, ANO6, TFDP2, TTI1, POLA1, CAMKMT, CDC25A, WDR76, TRIQK, JPH1, MCM5, MCTP2,
SYDE2, GLO1, CORO2B, TRIM16L, MCM2, EAF2, CHAF1B, SC5D, RARA, TRMT9B, RNF24, ZNF704, GINS2, RAPGEF5, FANCL, LRP11, GPR155, TCAF1, DTL, RPS6KA5, DDX12P, DHRS4, RAG2, DUT, FLVCR1,
DPY19L2P1, SCAPER, MSH2, SERGEF, HPSE, CENPK, ACAT2, PHTF2, FANCI, EXO1, SMYD3, SGCE, ORC1, CTDSPL, MEIS2, SPICE1, CENPU, CRISPLD1, ATRNL1, DDX11, CERS6, SPIDR, RHOU, HMGCS1, MSH6,
KHDC1L, FDPS, HELLS, PRKD3, E2F1, RRM2, ARHGAP18, USP37, XYLB, HDAC9, MSMO1, MCM3AP, FAM161A, CTNNAL1, DHFR, BLM, MCM6, MCUB, NEIL3, RRM1, RAVER2, PAQR8, C1GALT1, CEP152, OXR1,
PAK1, PKIA, SQLE, RALGPS2, MBLAC2
